# double-strand break repair via single-strand annealing (GO:0045002)

Organism: Homo sapiens
Source: miEAA, GO Annotations indirect mature

microRNAs (4):
- hsa-miR-373-3p
- hsa-miR-210-3p
- hsa-miR-607
- hsa-miR-3671
